microRNA set: SUMOylation of immune response proteins
Species: Homo sapiens
Database: miEAA, miRPathDB Reactome mature

microRNAs (3):
hsa-miR-4707-3p, hsa-miR-324-5p, hsa-miR-7108-3p
